# TEAD4 (TEA domain transcription factor 4)

Organism: Homo sapiens
Source: ChEA3, ARCHS4 co-expression library
Content: the 300 genes whose expression follows the factor's most closely across public RNA-seq samples

Co-expressed genes (300):
OXT, MYBL2, PACSIN3, MRPL12, WDR5, TRIM28, AHCY, LMNB2, HMGA1, NACC1, FOXM1, HNRNPAB, VARS1, EIF5A, EIF4G1, TENT5B, CLUH, KLRG2, DAG1, EIF3C, PES1, PPP1R14B, RPL8, ATAD3A, KIF1C,
RCC2, TPM2, PHB2, SRM, EIF3B, PYCR1, BOP1, SSRP1, IPO4, C1QBP, CDCA5, DNMT3L, LRRC59, CARM1, NPM3, VN1R87P, PRMT1, KIFC1, TRIP10, STIP1, FKBP4, PSMD3, CCT7, TRAP1, CDC25A,
NOC2L, ADRM1, USP5, PHB1, MYL11, CCT3, MYBBP1A, AKT1S1, PHKA1, ICMT, PKMYT1, EPHB4, CCT4, SCRIB, SEPHS1, HDGF, PA2G4, CAD, DVL1, CYC1, TUBB6, CAV3, ETV4, SAE1, TRAF7,
DDX54, NCAPD2, UBE2S, RBPMS2, GCN1, MAST2, INCENP, PRDX1, RECQL4, MDH2, SNRPB, TNNT1, NME2, RPSA, ALYREF, CLDN6, SNRPA, RANGAP1, POLD1, NR2F6, MRPL37, ALPG, SERBP1, KHDC1L, JPH2,
PLK1, NFE2L1, CCT5, CDC20, CCDC86, POU5F1, BCAR1, CYP2S1, IPO5, HNRNPL, AURKAIP1, SLC39A1, KRT18, TEAD2, IPO7, ENO3, JPT2, TTLL12, SLC25A10, MRPS2, PSMD2, CHAF1A, MRPS34, U2AF2, RAD23B,
TPX2, YBX1, ENTR1, B4GALT2, PRPF19, DUSP13B, PKN3, TUFM, BSG, VGLL2, SLC1A5, YBX3, PPM1G, NCLN, FHL3, TRIP6, IMPDH2, UNG, SMG5, A4GALT, ERF, DHX37, DNAJC15, NT5DC2, LARGE2,
CDC42EP1, GANAB, IGF2BP1, BCL2L12, DAZAP1, PABPC4, STAC3, TNNT3, RCC1, CSE1L, HSPD1, MCM3, NELFB, SMTNL2, RRS1, TCOF1, KPNB1, NLRP2, SLC4A2, S100A16, FSCN1, TKT, NECTIN2, TNNI1, INTS1,
SYPL2, SERPINH1, CACNA1S, PLCB3, TK1, SGCA, LRPPRC, IRAK1, PGAM1, LONP1, MYO1C, ZNF598, SCN4A, CDC6, E2F1, CACNG1, PRRC2A, PKM, MYL1, HCFC1, GAPDH, TRIP13, FLII, RCC1L, CCT6A,
HDLBP, AFG3L2, SLC29A2, PODXL, TRIM60P15, LRRC20, KIF2C, POLD2, ATAD3B, TNNI2, MYOZ1, CTPS1, DNMT3B, FITM1, LARP1, CHERP, GOT2, GATAD2A, PGM1, MFN2, TNNC2, POLRMT, ANKRD23, MYPN, ZSCAN10,
EEF2, MACROD1, ISOC2, CLPTM1L, THOP1, CDT1, TRIM54, DLAT, HASPIN, UBFD1, IFRD2, CDK16, MYBPC2, SACK1D, CASQ1, GTF3C1, TNFRSF12A, RRP9, MYLK2, ABL1, TNNC1, MYOT, KIF20A, SLC52A2, MCM5,
NSUN2, ANLN, CKM, TUBB4B, GLUD1P9, RYR1, TICRR, KLHL41, LMNB1, HIGD1AP3, DYNC2I2, RPL12, RBM42, YKT6, PRMT5, PTPA, SENP3, CHRND, WDR77, AGL, PPP5C, PAICS, PTGES2, JPH1, TMOD4,
MYO18B, ACTN4, ACTA1, SLN, CCNA2, MYADML2, KLHL40, RPL7A, FEN1, VRTN, COX6A2, PDAP1, ZFP42, MTHFD1L, AJUBA, DNAAF5, MTHFD1, EIF4H, RRAS2, PSME3, VDAC1, DHRS7C, WWC2, CD320, ZMYND19
